Organism: Homo sapiens
Source: DisGeNET, all sources
Class: Neoplastic Process

Score 0.3 or more (207):
ALK, BRAF, EGFR, KRAS, ROS1, STK11, FGFR3, MAP2K1, CTNNB1, ERBB2, HRAS, MYC, PIK3CA, TP63, CLPTM1L, FGFR2, RAF1, NRAS, BAP1, APC, ARAF, SOS1, AHR, AKT1, ATM,
EPHA5, ERCC1, TP53, TTF1, TYMS, KEAP1, EML4, MAPK14, SFN, OGG1, SOX2, KDR, XRCC5, APEX1, ENO1, FOXO3, FGFR4, SFTPC, WNK1, ANXA1, AQP4, CDKN2B, CREBBP, HSPB1, RPSA,
MLH1, RPL36A, SHMT1, SOD2, LATS2, ANXA5, ATR, CYP2A13, EPHA3, GAPDH, LDHA, NUCLEOLIN, NTRK2, RASA1, TOP2A, XPC, TNFSF10, APOBEC3B, TNK2, ARG1, KLF5, MS4A1, EP300, EPHA8, ERN1,
FASN, FLT1, ARHGAP35, HELLS, HNRNPA1, JUNB, KCNJ4, KPNA2, LMNA, NTRK3, DDR2, PRKDC, RFC4, RRM2, TK1, TPI1, TTN, NAA10, ULK1, FASTK, ERP29, PRKD2, PSAT1, GOLM1, CMTR2,
MNX1-AS1, AHCY, ALB, ALDOA, ALOX5, ALOX12B, APOA1, CAMK4, CAPG, CSNK1E, EIF2B1, FBL, ACSL4, XRCC6, GART, GNG11, MSH6, GUCY2F, HSD17B10, HK1, HK2, HMGB2, IMPDH2, INSRR, EIF3E,
IRAK1, IRAK2, IPO5, LMNB1, MOS, MSH3, RPL10A, NEK1, NPM1, PCBD1, PPP3CA, EIF2AK2, ALDH18A1, RPL27A, MRPL12, RRM1, SATB1, SLC15A2, SLC19A1, SMARCC1, SNRPG, SRM, AURKC, TF, UCK2,
VAV1, CSRP3, ANP32A, H2BC4, SLC4A4, TNK1, PABPC4, SUCLG2, EIF2B4, EIF2B5, LATS1, SNORD22, SLC4A7, LMTK1, SLK, SGK2, RCL1, NPM3, TOMM40, ATP5PD, NOP56, PLK2, NUDT21, CCT5, RRS1,
RPL13A, PIGN, TIMM10, RPS6KC1, EIF2AK1, RPS6KA6, STK39, BZW2, RANGRF, POLR1D, FKBP11, TAOK3, TRIM33, NOP58, GAR1, STRBP, SCYL2, PPAN, PAK5, SRR, GNPNAT1, MRPS5, IPO4, GRWD1, DOT1L,
MYO18B, PSKH2, SFXN1, TAF1L, TRPM6, KSR2, MAP3K15

Score 0.1 to 0.3 (174):
TIMM8A, CADM1, CDH1, FOXP1, MRE11, CDKN2A, GJB2, GPI, IGF2R, NFE2L2, H1-10, NRG1, CDK4, CHRNA5, SMAD4, FBXW7, BRCA2, CHRNA3, U2AF1, BPTF, GNAS, IDH1, PTPN11, DNAJB4, BTNL2,
CDKN2B-AS1, ACVR1B, RHOA, CHRNB4, DNMT3A, EPHB1, HLA-A, IREB2, IRF4, KRT8, NOTCH4, TCF19, HYKK, DCBLD1, SFTA2, ABCF1, B2M, CCND1, BCL2, CFB, C2, CASP3, CD44, CEACAM5, COL4A5,
CYP2A6, CYP21A2, EGF, EPHB2, ERBB3, ESR1, EZH2, FGF7, FOXM1, GABBR1, GABPA, GALK2, GBA1LP, HGF, HIF1A, HLA-B, HLA-DQA1, HLA-DQA2, IGF1R, IL6, KCNH1, KIF5B, MDM2, MET, MMP2,
MMP9, MSH5, MTAP, MT-CO2, MTX1, MUC1, NOTCH1, PDCD1, PIK3CB, PIK3CD, PIK3CG, PPP2R1A, MAPK1, MAP2K7, PTEN, PTGS2, PVT1, RAD51B, RET, ATXN2, SLC2A1, SPP1, STAT3, HNF1B, TERC,
TERT, TGFB1, NKX2-1, TNF, TNXB, VEGFA, PROM1, WHR1, LDB2, SYNGR2, NAPSA, SH2B3, ACTR2, FRY, FAM13A, MPZL2, HCG9, YAP1, C1D, TSBP1, MORF4L1, RAB31, TRIM31, ADAMTS7, BAZ1A,
RASSF1, RALY, SMUG1, AK5, BABAM1, CD274, POLR1H, DCTN4, CDK12, GIPC2, RNLS, APOM, RNF39, POLR1HASP, SLC2A10, USHBP1, TUBA1C, CABLES1, NAF1, UCN3, MUCL3, VTI1A, TEKT5, NEK10, PPP1R18,
MPZL3, FAM227B, ERICH6B, RASSF3, MIGA1, MALAT1, RPL18P11, LINC00243, MIR145, MIR21, HCG18, HCG17, LINC01829, CASC11, LMCD1-AS1, EGFR-AS1, MSH5-SAPCD1, FOXP4-AS1, LINC00824, TSBP1-AS1, LINC01414, LINC01828, LINC02392, LINC01891

Score below 0.1, mostly text-mined (2056):
CAV1, CYP1A1, ABCB1, ZEB1, VIM, PDPN, MIR195, MTCO2P12, CRK, ELAVL2, MTOR, GSTM1, IFNG, JAK2, SMAD3, EPB41L3, BMI1, CEACAM3, NQO1, EPAS1, ESR2, FGFR1, IGF1, MUC4, PPARG,
TWIST1, LEPQTL1, AIMP2, GRAP2, AHSA1, FSTL1, RNF19A, POLDIP2, SETD2, MIR200B, MIR210, ACTB, PARP1, AGER, AXL, RUNX3, CDX2, CEACAM7, CHEK1, E2F1, ECT2, FOLR1, GATA3, HSP90AA1, CXCL8,
KRT7, LGALS1, PLK1, PSG2, S100A9, RBM10, CLDN2, RBM5, CLDN18, MACC1, MIR125A, MIR183, MIR30A, MIR34A, COMMD3-BMI1, H3P10, ASCL1, BRCA1, CDKN1A, CLU, DACH1, E2F3, EIF4E, FGF9, GPC5,
IL17A, IDO1, KRT19, STMN1, PKM, POU5F1, MAPK8, RAC1, CCL2, SFTPB, STAT1, AURKA, ADAM17, TGFBR2, CLDN1, FOXP3, PDCD1LG2, MIR126, MIR150, MIR155, MIR198, MIR205, AKT2, ALDH1A1, CASP8,
CENPA, CTLA4, CYP24A1, EGR1, ERCC2, FGF2, GLI1, HDAC1, HMOX1, FOXA2, HOXA10, HOXB9, ICAM1, IL1B, LCN2, EPCAM, SMAD2, MEST, MGMT, ABCC1, MSR1, PECAM1, PRKCA, MAPK3, CCL5,
SMARCA4, TGFA, TIMP1, VEGFC, EZR, XRCC1, SCLC1, MBD2, DOK2, GPRC5A, ABCG2, GDF15, ZEB2, BCL2L11, TRIM28, IGF2BP1, DKK1, USP22, SIRT1, AKR1B10, ERVK-6, LINC00467, HAVCR2, SACK1A, MUC16,
AZIN2, GADL1, LIN28B, MUC21, MIR142, MIR144, MIR203A, MIR29B1, MIR29B2, MIR31, MIR34B, SFTPA1, MIR623, ABL1, ADRB2, NR0B1, BIRC5, BSG, CASP9, CCK, CD40LG, CD74, CDC20, CDKN1B, CNTN1,
CLDN3, CLDN7, CRKL, CRYGD, CYP2E1, CYP19A1, DPYD, DUSP6, ENO2, PTK2B, GATA1, GSK3B, GSTT1, HMGB1, HMGA1, HMMR, FOXA1, HNF4A, HOXA11, HSPA5, ID1, IL10, IL11, IRF3, JAK1,
LOX, MCL1, MMP12, MUC5AC, CEACAM6, NEDD9, NOTCH2, NOTCH3, ROR1, OSM, PGR, PTPA, PRKCZ, PTK7, PXN, PYCR1, RAD9A, MOK, REG1A, RELA, ABCE1, S100A4, SDC2, SNAI1, SOX5,
SOX9, SRC, SYT1, TAFAZZIN, TFRC, TP73, TPT1, UBE2I, YWHAZ, CXCR4, ADAM9, KAT2B, MFN2, MVP, DNM1L, APC2, PRMT5, PRDX4, AGR2, SLC34A2, POSTN, CPSF4, SUB1, IL24, TPX2,
TBC1D9, IL37, HPGDS, ATAD2, ING4, ERRFI1, ANLN, MEG3, TMPRSS4, SLC12A9, S100A14, CIP2A, GORASP1, CDCP1, CD276, KIF18A, ARHGAP24, CYTOR, RPLP0P2, S100A16, FEZF1-AS1, MIR141, MIR182, MIR206, MIR214,
MIR29C, MIR34C, MIR93, MIR99A, MIR326, MIR451A, MIR511, MIR486-1, POU5F1P3, POU5F1P4, XAGE1B, XAGE1A, MIR608, SFTPA2, TTN-AS1, LINC00707, NAT2, ACTN4, ADA, AK4, ALCAM, ALDH3A1, ANG, ANGPT1, XIAP,
APOE, APRT, FAS, AQP3, AR, TRIM23, ARRB1, BDNF, DDR1, CALB2, CD80, CD34, CD68, CDK1, CDH2, CDK2, CHRNA4, CCR7, COL1A2, KLF6, COX8A, CLDN4, CPS1, CRABP2, CTAG1B,
CCN2, CTNND1, CTNND2, CTSD, CYP1A2, CYP1B1, CYP2B6, DDB1, DECR1, DIO3, DNMT1, ATN1, DUSP4, S1PR1, ELF3, EPHB6, ERBB4, ESRRB, EYA2, F2RL1, FEN1, VEGFD, FLOT2, FLT4, FN1,
FOLR2, FUT2, FUT4, GAS6, GATA6, GBE1, GJA1, GJB1, GPC3, GLI2, GRK6, GPX2, GRB2, GRP, GSN, GZMB, CFHR1, HOXA9, HOXB2, HOXB3, HOXB7, HSPA4, HSPB2, HTC2, ID3,
ID4, IFI27, IGF2, IGFBP3, IGFBP7, IKBKB, IL2, IL9, CXCR2, IL12RB2, INHBA, IRS1, JUN, CD82, KRT5, LDHB, LGALS3, LGALS4, LOXL2, LPP, LUM, MCM4, MEN1, MFAP1, MKI67,
NR3C2, MMP10, MMP11, MMP14, MMP15, MPO, MSH2, MSN, MTHFR, MTTP, MMUT, MYBPH, MYCL, NDUFC2, NEDD4, NEK2, NF1, NF2, YBX1, NTRK1, NTSR1, PAK1, PRKN, PDK4, SLC25A3,
SERPINA1, PIP, PLA2G2A, PRKAA1, PRKAA2, PRKAB1, PRKAR1A, PRKCI, PSMD2, PSMD9, PTHLH, PTK2, PTN, PTPRG, RAC3, RAD52, RBM3, OPN1LW, RDX, RELB, RIT1, ROCK1, RPE65, S100A2, S100B,
SCT, CCL19, CXCL5, SELP, SFRP1, SRSF1, SKP2, SMARCA1, SMARCA2, SNCA, SOAT1, SOX4, SP1, SPINK1, SRF, STAT6, SYK, TAGLN, TRBV20OR9-2, TFAP2A, THBD, THBS1, TIAM1, TIMP2, TLE1,
TLR4, TRAF6, TSC1, TSC2, SUMO1, SCGB1A1, UGT2B17, USP4, UVRAG, VIPR1, XIST, ZFP36, CCDC6, FOSL1, HMGA2, MIA, NCOA3, PLA2G10, SPOP, TNKS, BECN1, ABCC3, MBTPS1, DLK1, HSPB3,
SELENBP1, SOCS3, PRC1, CLDN10, USP14, USP8, RGN, PDCD5, KLF4, SLIT2, ADIPOQ, QKI, MAP4K4, HDAC9, HUWE1, PTPRU, EDIL3, FLOT1, MSLN, CDK2AP2, NDRG1, TACC3, CIB1, ZNRD2, MRPL28,
SPAG5, IGF2BP3, DCTN6, HPSE, ADAM28, CKAP4, KCNQ1OT1, COPS5, SOX30, RPP14, STRAP, CHEK2, RASSF8, KLF8, CBX3, JMJD6, ZFPM2, PRAME, CASP14, SLC7A11, RAD54B, BRMS1, WWTR1, PRPF31, DGCR5,
PHGDH, ATP2C1, DKK3, TOX3, TRIB2, LAMTOR2, KLF15, NXT1, UHRF1, UBQLN1, ERVW-1, TAS2R13, F11R, TMED7, SF3B6, GINS2, LRP1B, SNTG1, RBM47, IMP3, PAG1, ACTR10, PBK, LMO3, MYDGF,
BEX4, CCL28, RETN, ACKR3, PCBP4, ACTR3B, TRIB3, PRDM16, IL25, MARCKSL1, GATM, STK33, WDR77, BHLHE41, CENPU, NANOG, WLS, TET1, PPP1R2C, COL18A1, NECTIN4, SESN2, HORMAD1, TCHP, HOPX,
PHF5A, RSPO3, MFSD2A, WNT3A, NLRP3, CYGB, ANIB1, SLCO6A1, KIF18B, XXYLT1, CDCA2, FMR1NB, PAQR7, CTAG1A, SFTA3, ASPM, NEAT1, CXCL17, STPG4, RGMB, CELIAC2, TICAM2, GSTK1, LINC01194, MIRLET7C,
MIR100, MIR106A, MIR134, MIR136, MIR137, MIR140, MIR143, MIR146A, MIR15A, MIR17, MIR186, MIR192, MIR204, MIR22, MIR221, MIR222, MIR224, MIR33A, LINC00857, MIR135B, MIR339, MIR372, SUMO1P3, MIR375, MIR381,
MIR423, MIR425, MIR31HG, MIR429, MIR363, ACTR3C, MIR411, MUC5B, LINC00460, HOTAIR, MIR944, CD24, BOP, MIR1297, MIR1290, TMED7-TICAM2, LINC00578, ERVK-20, ZFPM2-AS1, LINC01419, LUADT1, ERVK-32, H3P9, H3P8, H3P23,
ABCA1, ABCA3, ABL2, ACAT2, ACLY, ACP5, ACTA2, ADAR, ADARB1, PLIN2, ADH1C, ADORA2A, ADRA1A, ADRA2B, ADRB1, TLE5, AGT, AGTR1, AK1, AK2, ALDH2, ALDH1A3, ALOX5AP, ALOX15B, AMY1A,
AMY1B, AMY1C, ANXA6, APAF1, APP, KLK3, AQP1, AQP5, AREG, RHOB, ARHGDIA, ARR3, ARRB2, ASPH, ATF4, ATP5F1D, AZGP1, BAG1, BAX, BCHE, BCL2L2, TNFRSF17, BDKRB1, BDKRB2, BGN,
BIK, PRDM1, BMP2, BMP4, BMX, BOK, BPI, BRS3, CA8, CA9, CA11, CA12, CACNA1C, CALR, CALU, CANX, CAPS, CAST, CASP1, CASR, CAT, RUNX2, RUNX1, CCNA2, CCNB1,
CD247, CD9, CD28, CD38, CD69, CD151, CDC25A, CDC25C, CDH3, CDK5, CDK6, CDKN3, CEBPA, CEBPB, CENPE, CFL1, CFTR, CHD4, CHRNA7, CHUK, CISH, CLCN3, CMA1, CCR3, CCR4,
CCR5, CCR6, CNR1, CNTFR, COL1A1, COL3A1, COL5A1, COL10A1, COL11A1, MAP3K8, COX7A1, CP, CPA3, CPM, CPOX, CREB1, CRMP1, CSF1R, CST1, CST6, CTBP1, CTSE, CTSL, CUX1, CXADR,
CYLD, CYP3A4, CYP3A5, DAB2, DGKA, DAP, DAPK1, DCK, DCN, AKR1C2, GADD45A, DHX9, DHX15, DGUOK, DHFR, DLD, DNMT3B, DPP4, DSG3, E2F4, LPAR1, S1PR3, EDN3, EDNRA, EDNRB,
EEF1A2, EFNA1, EFNB2, MEGF8, EPHA2, EIF4EBP1, EIF4G2, EIF5, EIF5A, ELANE, ELK1, EMD, CTTN, EMX2, EPHA1, EPHA4, EPOR, NR2F6, EREG, EYA4, ESRRA, ETS1, ETS2, ETV4, ETV5,
F3, FAAH, FABP4, FANCC, FBLN2, FCER1G, FER, FGA, FGF4, FGL1, FHIT, FHL1, FOXC1, FOXO1, FLNA, FLT3, FOLH1, FOS, FOSB, FPGS, FRA16D, FRZB, FUS, FUT1, FUT3,
G6PD, GABRA3, GAD1, GALNT3, GATA2, GATA4, GBP1, GBX2, GDF2, GEM, B4GALT1, GHR, GIP, GLB1, GCLC, GLS, GLRX, GMDS, GOT1, GPC1, GPR42, GPX4, NR3C1, GSR, GSTM2,
GSTM4, GSTP1, GUK1, GUSB, HBE1, HDAC2, HDGF, CFH, HIC1, HIP1, HLA-DQB1, HMGB3, HNRNPD, HNRNPK, HOXA@, HOXA3, HOXA4, HOXA5, HOXA13, HOXB4, HOXC10, HOXC13, HOXD@, HP, HPRT1,
HSPA1A, HSPA1B, HSPA8, HSPD1, IRF8, IDH3A, CFI, IFIT2, IFNA2, IFNAR1, IGBP1, IGFBP2, IGFBP4, IGKC, IL2RA, IL4, IL7, IL7R, CXCL10, INSL4, INSR, ITGA6, IRF1, ISG20, ITGB1,
ITGB2, ITPKA, JAG2, JUND, KCNK3, KCNMA1, KCNQ1, KIF2A, KIT, KNG1, KPNB1, KRT6A, KRT6B, KRT16, KRT17, LAD1, LAMA2, LAMA3, LAMC2, LCK, LDHC, LDLR, LEPR, LIFR, LORICRIN,
LOXL1, LPA, LPL, IRAG2, LRP1, LSAMP, LTA, LYN, TACSTD2, MAD2L1, SMAD5, SMAD6, MAFG, MAGEA2, MAP4, MB, MCM2, MCM5, CD46, MDK, MDM4, MAP3K3, MELTF, SCGB2A2, KITLG,
MGST1, MID1, MIP, MMP1, MMP7, MMP13, MOCS2, CD200, MRC1, MST1, MT1G, NUDT1, MT-ND5, MT-ND6, MUC6, MUTYH, MX2, MYBL2, MYCN, MYD88, GADD45B, MYOD1, NBN, NCAM1, NCBP1,
DRG1, NEDD8, NELL2, NEO1, NEUROD1, NFATC2, NFIL3, NFIX, NNAT, NME1, NOS2, NOS3, NTS, OCA2, ODC1, OLR1, OPCML, SIX6, ORM1, OTX2, P2RY6, PEBP1, PAEP, PAFAH1B1, PRDX1,
SERPINE1, SERPINB2, PAM, PAWR, PAX6, PCDH7, PCNA, PCNT, PDC, PDCD2, PDE3A, PDE4D, PDGFRB, PDK1, PDK2, PFKFB3, PFN1, PIM1, PIN1, PITX1, PITX2, PKD2, PKNOX1, PKP2, PLA2G1B,
PLAGL2, PLAUR, PLEC, PLOD2, PLS1, PMM2, PODXL, POLE2, POU2AF1, POU2F2, POU3F2, PPA1, MED1, CTSA, PPIA, PPP1R8, PPP2CA, SRGN, PRKCD, PRKD1, MAPK4, MAPK9, MAP2K3, PRL, PRNP,
PRSS3, HTRA1, PRTN3, PSD, PSMA7, PSMD7, TWF1, PTPN13, PTPRB, PTPRC, PTPRH, PVR, RAB5A, RAB27B, RAD51, RAP1A, RASGRF1, RBBP8, RBL2, RBMY1A1, RCVRN, REG1B, RFC3, RMRP, SNORD15A,
ROBO1, RPL17, RPL19, RPS6, RPS6KA1, RPS6KB1, RPS15A, RPS19, RRAD, RRAS, RREB1, RTKN, S100A1, S100A7, S100A8, S100A11, S100P, ATXN1, SERPINB3, SERPINB4, SCD, CCL1, CCL4, CCL18, CCL20,
CCL21, SDCBP, CXCL12, SELENOP, MAP2K4, SET, SRSF2, SFTPD, SGK1, SGTA, SIAH2, SIM1, SIX1, SIX3, SKI, SKP1, SLC1A5, SLC2A3, SLC2A5, SLC3A2, SLC5A2, SLC5A5, SLC11A1, SLC12A1, SLC12A2,
SLC12A3, SLC16A1, SLIT3, SLN, SNAI2, SMARCD1, SOD1, SOX10, SPAG4, SPARC, SPG7, SPOCK1, SPRR1B, SPTBN1, SRPK1, SRPK2, SSTR4, STAT2, STAT5A, STAT5B, STC1, VAMP2, TBX2, TBX5, TCF4,
TCF21, TEAD4, TFAM, TFAP2B, TFAP2C, TFDP1, TFDP2, TFF1, TFF3, TG, TGFBI, THBS2, THY1, KLF10, TJP1, TM4SF4, TM7SF2, TMOD1, CLDN5, TNFRSF1A, TOP2B, TOP3A, TP53BP1, TPM3, TPO,
CRISP2, TRAF2, TRPC3, TSG101, TSPY1, PHLDA2, TTK, UBE2V1, UCHL1, UGT8, USF2, VCAM1, VCP, VDAC1, VDR, VGF, VHL, VWF, EIF4H, WEE1, WNT1, WNT7A, WRN, WT1, XBP1,
XDH, XK, XPA, YY1, YWHAB, YWHAE, YWHAG, TRIM25, ZNF185, PRDM2, IL1R2, LAP, TFEB, MTERF1, ARHGEF5, LHX3, SLC25A16, ADAM12, KMT2D, SLC7A5, EPX, ARID1A, CDC7, TAGLN2, SNHG3,
STK24, RECK, SOAT2, CAVIN2, DYRK2, CUL4B, CUL3, SEMA7A, PPM1D, PIK3R3, PARG, ITGA8, IFITM1, BHLHE40, PIAS1, CDK10, RUVBL1, EIF3A, EIF3F, EED, TNFSF13, TNFRSF6B, RGS11, TNFRSF10B, IQGAP1,
NRP2, SOCS2, CFLAR, CDK5R1, NR1I2, APLN, ARHGEF7, SQSTM1, TRPA1, LIMD1, F2RL3, CCRL2, SEMA5A, NFS1, PAPSS1, CLDN6, BPY2, USP10, NMI, MTA1, SLC16A4, SLC16A3, LPAR2, OSMR, ARHGEF2,
DEDD, AURKB, NOLC1, PTTG1, IL32, MSC, PIWIL1, BCL7B, COPB2, ADGRG1, TRIP13, TRIP10, TAOK2, COX5A, AIM2, GGPS1, ATG5, KIF23, BAG3, TP53I3, CXCL14, CHD1L, CCL4L2, GABBR2, RIN1,
NCOR1, NCOR2, TRAF4, ABCG1, CLCA2, MORF4L2, SH3PXD2A, GCC2, FAM53B, BZW1, ESPL1, ST18, DOCK4, MTSS1, NUP58, SPATA2, SUPT7L, IQSEC1, KIF14, P2RY14, NR1I3, SCO2, HDAC6, PDCD6, TROAP,
UBA2, NR1H3, KIF20A, LRPPRC, PDZK1IP1, TENM1, TSHZ1, TRIM13, GPHN, RABEPK, IRX5, LANCL1, DLC1, IFITM3, CFDP1, CLEC10A, FST, HOXB13, SEMA4B, APPBP2, HTATIP2, OLFM4, CXCL13, SIVA1, CCT4,
PAIP1, KHDRBS1, CXCR6, DLL3, POLQ, PTGES3, PLK4, SIX2, MAP3K2, CHL1, NES, GJB6, PPP1R17, PGRMC1, LILRB1, HCP5, NMU, WDR3, PPARGC1A, MALT1, UTS2, EDAR, RALBP1, PRDX3, BTG3,
STIP1, EBNA1BP2, TMED10, FERMT2, COPS6, IMMT, KIF2C, GLIPR1, RIPK3, WWP2, PTPRT, HHLA2, SOX21, PKP3, GALNT6, USP18, PARK7, VSIG4, OIP5, MGLL, ITGA11, VASH1, NLRP1, SEC31A, ZHX2,
CLSTN1, RUFY3, MMRN1, ATF6, SEPHS2, RAB3GAP1, ACIN1, FAIM2, KDM4B, PHLPP2, WDTC1, GGA2, SETX, ERP44, SIPA1L3, LPIN1, DIP2A, FBXL7, SULF1, NUP210, PHLPP1, OTUD3, WWC1, FBXW11, ATMIN,
SUN1, ZNF629, UFL1, DICER1, SIRT3, SLC44A1, CLCF1, DDAH1, OPN3, CBLC, LDOC1, SNHG1, SH3BP4, KIF4A, CLDN15, SPDEF, KLK5, ARIH1, MTO1, ASF1A, ARMC8, TRIM58, CLIC4, SAMHD1, NECTIN3,
ADGRA2, SH2B1, EGFL6, REXO2, GORASP2, ACOT11, DCAF4, FBXO22, MYCBP, LHX6, PLEK2, RGS17, GREM1, VCX, FGF22, FOXD3, NOX1, LAT, UTP25, SND1, LAMP3, MTBP, DKK4, DKK2, AFF4,
AGO2, IL17C, IL17B, UBE2S, PRPF19, RABGEF1, MCAT, SGSM3, DLL1, MCTS1, STXBP6, DROSHA, BRD7, USP25, OLA1, ICOS, EEF2K, RMC1, LINC00312, MRM2, LRP12, TBX21, SPANXA1, NOX4, DELEC1,
IL22, GEMIN4, TRAT1, SAMD12, NDUFA13, SH3GLB1, RMDN1, HSPA14, CDKN2A-AS1, CRIM1, MAPKAPK5-AS1, TLR7, GASK1B, PLAC8, ZBTB7A, WT1-AS, UCHL5, ISYNA1, VCX3A, DTL, ANAPC11, VTA1, SIRT6, GDE1, ERGIC3,
PTRH2, MPC1, CPSF3, SIX4, BCL11A, IL17D, PTOV1, RIPK4, TLR9, SOX18, TERF2IP, PRR13, KRT20, DDIT4, EPB41L4B, EGLN1, UGT1A3, TMEM106B, CRLS1, XAF1, TRIT1, ZCCHC10, ESRP1, ALKBH5, NCAPG2,
RNF43, YTHDF1, TESC, TUG1, ANKRD40CL, SLC52A1, CEP55, RMDN3, ATAD3A, PACC1, DNAI7, LAPTM4B, MCM10, SOX6, SUPT20H, ZCCHC8, FERMT1, KIF16B, ASAP3, DEPDC1, SYBU, ZNF692, HIF1AN, CEP72, KDM3A,
EAF2, ACOT13, BEX1, RCC2, SULF2, PCDHGB6, ZNF253, KIAA1217, GKN1, METTL3, LXN, PMEPA1, BMAL2, MFF, OTUD7B, FAM20C, KIF15, CHPT1, CTNNBIP1, PCNP, TIGAR, CAMK1D, GOPC, SLURP1, PELI1,
ADGRG6, GFOD3P, DANCR, AICDA, RHOJ, SPC25, SLC12A5, ESYT2, ARID1B, MRTFB, KIDINS220, GPR158, MIB1, TAOK1, SYT13, SH3RF1, CCAR2, OVOL2, ACE2, LGR6, SLC5A7, KCNK15, MIIP, GAS5, HEATR6,
NSUN3, CIDEC, KIF13A, PERP, CDH23, TNMD, VSIR, NCAPG, NSD1, ATG3, INF2, CPEB1, SPANXC, SMYD3, FNDC3B, DEPTOR, P2RY12, MRPL41, PINK1, RTN4R, LYNX1, CUEDC2, AHNAK, FA2H, TNIP2,
FSD1, CHPF, MUL1, GALNT14, SUV39H2, ZFHX4, MYH14, AGMAT, TMC5, LINC00115, LPCAT1, LINC00472, DHDDS, ARL14, CTC1, WDCP, TRAF3IP3, SRCIN1, ITIH5, THAP7, ASXL3, ZNF436, WNT5B, SLC38A1, TRIM11,
DIAPH3, CCNL2, VMP1, SPRY4, SH3BGRL3, ABHD11, DDX59, SOX7, ZMIZ2, FSD1L, ATAD3B, CDCA7, CCDC8, REG4, EMILIN2, MINDY4, GINS4, BRMS1L, AKT1S1, ECRG4, ZNF512, MCM8, SNORD35B, MAP1LC3A, IL38,
SPZ1, LINC00852, HES7, AFAP1-AS1, LMNB2, ATOH8, TNS4, UBASH3B, SNHG12, ABCC11, MYLK2, SNORD14B, SNORD14C, SNORD14D, SNORD14E, CNOT12, ATG16L2, TRIM15, HS6ST2, UCN2, CEACAM21, IL33, RCCD1, MARVELD3, MTDH,
MILIP, DNER, BPIFB1, MARCHF9, NAPRT, ORAI3, EGLN2, CAVIN3, IL17F, SLC35A4, MIR155HG, CTHRC1, BATF2, FOXP4, SCGB3A2, ANTXR2, LRRK2, TDRD9, ADSS1, MSI2, DMBX1, LINC00628, KLF17, CIMIP1, TAF8,
OSR1, OCIAD2, EIF5AL1, LAYN, E2F7, LINC00355, ZNF560, ZNF569, IL23R, CHIAP2, SIK1, CKAP2L, ITPRIPL1, PLB1, RMDN2, SHISA3, LINC01600, AMOT, PEBP4, CBLL2, SLC5A8, GPR180, CLEC14A, C18orf54, SASS6,
DDX53, ZNF384, PLPP4, TTC21A, LINC00466, GKN2, LIPH, SAMD14, RDM1, KHDRBS2, TUBB, PRSS55, VMA21, SFTA1P, MED19, ENKUR, ALKBH3, HOXA11-AS, SACK1B, RICTOR, CASC2, PCSK9, GK5, IS1, SBF2-AS1,
H19, LINC00485, HNF1A-AS1, FBXL19-AS1, LINC00324, LAMA1, LYPD5, ZNF763, WDR62, RSPO1, LINC01270, LINC00319, TUSC7, CCDC66, DLX6-AS1, TMED10P1, TRIM59, KRTAP8-1, S100A7A, ARMH1, RSPO2, BEX5, VSIG1, RBMY2DP, SOX2-OT,
SERINC2, PWAR4, FAM111B, C5orf34, AGRN, RBMY1D, SNHG5, LINC00222, PEDS1, PEDS1-UBE2V1, CCL4L1, CAPN8, LINC02167, FENDRR, HAGLR, MIRLET7E, MIRLET7F1, MIR122, MIR127, MIR130A, MIR139, MIR148A, MIR149, MIR154, MIR15B,
MIR191, MIR193A, MIR197, MIR20A, MIR200C, MIR216A, MIR217, MIR218-1, MIR223, MIR23B, MIR25, MIR27A, MIR29A, MIR296, MIR30C2, MIR30E, MIR320A, MIR95, MIR96, MIR98, PRDM16-DT, ZYG11A, MIAT, FAR2P1, BPY2B,
BPY2C, MIR148B, MIR338, MIR340, MIR370, MIR373, MIR374A, CISD2, MIR361, MIR378A, MIR379, MIR382, MIR383, RGMB-AS1, STARD7, MIR448, MIR449A, MIR20B, MIR18B, MIR452, MIR409, MIR410, MIR485, MIR432, MIR496,
MIR497, MIR519B, MIR520C, MIR519D, MIR499A, MIR503, MIR506, HYCC1, MIR483, SNORA41, SNHG6, CRNDE, LINC00607, IGF2BP2-AS1, NORAD, CASTOR1, CXADRP1, ZG16, MIR545, MIR33B, MIR532, MIR552, MIR576, MIR584, MIR589,
MIR590, MIR592, MIR605, MIR620, MIR622, MIR629, MIR630, MIR650, MIR655, POTEF, SPANXA2, OIP5-AS1, MIR767, LIN28B-AS1, MIR888, MIR873, MIR216B, MIR938, MIR708, MIR297, MIR365A, TMPO-AS1, IQANK1, MIR29B2CHG, SOD2-OT1,
SACK1A-AS1, INSYN2B, ACTA2-AS1, WASIR2, LINC01512, HOXA-AS3, MFT2, LINC00941, LOXL1-AS1, MIR1286, MIR1275, MIR1914, MIR1205, MIR1827, MIR1293, MIR1236, PCNA-AS1, HOTTIP, MIR3941, MIR3662, MIR3613, NKX2-1-AS1, HOTAIRM1, OCLN, PCAT6,
LINC01354, LINC00665, MICA, SOX21-AS1, LINC00968, RPL17-C18orf32, MIR4513, MIR4677, MIR4746, SPRY4-IT1, MIR5587, FSBP, HOXA10-AS, NPTN-IT1, BLACAT1, CCAT2, HMMR-AS1, MIR6839, MIR6077, MIR6783, SIK1B, LINC02310, LINC01703, LINC01614, RN7SL494P,
LINC01852, SNORD138, MUC5B-AS1, LINC02605, H3P17, H3P28

Disease: Adenocarcinoma of lung (disorder)
UMLS: C0152013
